Organism: Drosophila melanogaster
Source: Gene Ontology annotations
Aspect: molecular function
Evidence codes: IBA biological aspect of ancestor; IEA electronic annotation

Genes annotated directly (1):
- Aptx (aprataxin): enables, IBA

Genes annotated directly: enables, IEA (4):
- Mlh1 (Mlh1)
- Msh6 (Msh6)
- Pms2 (Pms2)
- spel1 (spellchecker1)

GO term: mismatched DNA binding
Binding to a double-stranded DNA region containing one or more mismatches.
Identifier: GO:0030983
Synonyms: mispair binding; mispaired DNA binding
Parent terms: is a double-stranded DNA binding
